Organism: Homo sapiens
Source: Enrichr library DepMap CRISPR GeneDependency CellLines 2023
Set type: genes whose CRISPR knockout reduces the fitness of a cancer cell line
Resource: https://depmap.org/

Genes (309):
MTRF1L, TUFM, LIG1, ZNHIT1, HSPA14, DNLZ, NSMCE1, FRS2, SEC23A, JUN, SPCS1, SPATA31A7, ALDOC, OR4C46, SLC39A10, ODR4, BRPF1, TXNDC17, MPRIP, SLC4A5, ATP5MG, CDS2, FZR1, BRMS1, CRK,
PDGFRA, IER3IP1, STXBP3, MBTPS2, ASCC3, DOLK, CRACDL, MMP27, SMARCA4, CMIP, ZFX, GOLGA8M, SFTA2, NIPBL, NASP, PSD4, RTRAF, YIPF5, ITGB5, KIF18B, NSMCE4A, PDCL3, KCTD10, RBM12, AIFM1,
ZW10, C18ORF21, ARF1, JAK1, HSBP1, GLRX5, PPA2, DOLPP1, DMRTA2, TGFBR1, LRRC37B, THOC6, UBIAD1, MRPS27, NSUN4, VPS36, SLC35B2, PTMS, HDAC7, MED7, USE1, ADAT2, G6PD, GOLT1B, TAF1D,
GPI, VTI1B, TLN1, SSBP3, ALG10B, UNC45A, IMPDH2, EXT2, MIX23, VEZT, PRKRIP1, UFM1, EMC1, HEMK2, PC, PPP1R1A, JMJD6, RGP1, LST1, TEFM, MED10, TUBE1, FAAP24, MRPS25, SEPSECS,
XRCC2, ZFAND5, ILK, TXNDC9, BTBD9, ICE2, MRPL58, EFR3A, MRPL3, FANCM, TIMM17A, ENO1, C9orf78, SETD2, SVBP, SNAI2, EHMT2, EMC4, LNX1, AKIRIN1, ZNF143, PRDM10, ACVR1B, RMI2, TMX2,
HAPLN2, CACNB1, MOGS, EEFSEC, FGFR1, UBE2H, UBE2S, TKT, GPATCH1, YAP1, AHCYL1, SACS, FERMT2, SMARCC1, ATP5MC2, UFL1, NUP35, TRIR, SPAG5, BAP1, TIPARP, TPRKB, SCYL1, FOSL1, BRD7,
BLM, LGALS9, RELA, ZFC3H1, MED19, PRDX1, ELAVL1, TRMT61A, BRD2, MMP20, TADA3, XRCC1, KCNC4, ADH5, FAM91A1, BRCA2, STARD7, COA5, LLPH, SLC29A2, RRAGC, YJEFN3, PFDN4, CLCC1, AFF3,
KCNIP3, MRPL28, NUTM2A, BLTP2, PSMG1, TNPO1, TBC1D28, KAT14, ARAP1, USP1, SUB1, MED24, CCDC137, YEATS2, TRMT6, STRIP1, SNRNP48, EIF5AL1, WDR48, NCKAP1, DDX1, UFC1, PNISR, PQBP1, TSEN34,
PALB2, ISCA1, PARS2, POLR3D, UBA5, RNF168, RAD51B, FGFR1OP2, ATP6V0E1, ADAT3, ZFP36L1, COG4, AARS2, CHTF18, BET1, DDRGK1, RFC1, ZNF273, AQP7, PRPF39, BARD1, TRAPPC2L, PMVK, KDM8, HNRNPD,
RRAGA, PTK2, TCERG1, TXNRD1, PRKAR1A, SEC11A, WAC, HSF1, KMT2B, FLII, CWC25, METTL1, PI4KB, PNKP, NSMCE2, RBM18, CHTF8, PTAR1, TBL1XR1, TRIM43, TMEM167A, SLX9, LAMTOR4, VCL, GMNN,
MATR3, RPP25L, NDUFA13, GNB1, ARPC2, RNF40, WDR73, POLR1G, ARMC5, VPS16, EAF1, BRAT1, EIF5B, MRE11, PARL, CFAP300, RAB6A, LRRC37A2, OR1E2, LMNA, METTL17, SREBF1, PDCD5, GNG5, ATP5PF,
INHBB, CDK6, TIMM8A, PRRC2A, HADHA, RABL2A, PARP1, UVRAG, HUS1, AGAP9, ITGAV, GLMN, ESRRA, ACSL3, GGTLC1, C1QTNF4, CXXC1, PITRM1, ESCO2, PLA2G12B, MYD88, EXTL3, OST4, ANAPC13, AP1B1,
CDIN1, ORC3, DDI1, PTCD1, ARID2, LGALS9B, MMGT1, TBC1D8, MICOS10

Set: LMSU
